Transcription factor: FOXJ2 (forkhead box J2)
Species: Homo sapiens
Database: ChEA3 tissue library, pancreas
Content: genes co-expressed with the factor in samples of this tissue

Co-expressed genes (300):
ATXN1L, MEF2A, ZNF275, FOXJ3, WBP11, SMG7, ZCCHC14, TAB2, RHOQ, TRAPPC10, HIPK1, BCL2L11, RAPH1, USP7, UBE2J1, ZNF317, GAB2, TADA2B, KLF11, SNRK, CCNY, IDS, BICRAL, RNF19B, CRTC3,
CSGALNACT2, MFSD6, WNK1, MAPKAPK2, SOWAHA, FHIP2A, PCDHB4, LATS1, MEF2D, ZNF800, BEND7, RPRD2, NCKAP1, UBE2Q1, MTMR10, ZCCHC2, SIK3, PRKACA, ETV3, ETS1, MTMR3, PPP4R3A, OTUD4, WAC, BRAF,
SEC24B, TGFBRAP1, TRAF6, PER3, AFF1, RYBP, NR1D2, FBXL3, ZZEF1, SF3A1, SRP72, BRPF3, PHF2, RAB11FIP5, JAK1, PRPF8, FEM1C, RAPGEF1, BCOR, SLC23A2, MAP3K2, SAP30L, PEX5, NCOA2, ZNF592,
ZNF318, PUM2, SIN3A, CSNK2A2, PRDM4, NCOA6, SOCS5, WDR37, RNF111, TSHZ1, ARHGEF12, LSM14A, EPC2, ZXDB, CD93, STAM, EIF4E3, BPNT2, GNA13, RIMOC1, OTUD1, TUBGCP3, SYNJ1, FOXO1, CCDC6,
FYCO1, CHMP4B, NCOA1, YLPM1, SOS2, SNX18, PP2D1, DPP8, TEF, IPMK, TMEM268, BCL9, POM121C, TP53INP2, SOS1, KLF9, PDE4B, CYLD, KAT6A, WWP1, ZFP3, HECA, RAB22A, LMO2, HIVEP2,
FOXN3, WASHC5, GPRIN1, MARK1, SLAIN2, GSK3B, SAMTOR, SEC63, STK24, NCOA3, TMOD1, JAZF1, ARF3, RFFL, PITPNB, SSH1, CPEB2, DYNLL2, ZNF721, BLTP3B, ARCN1, NUP214, MDC1, FUBP3, KCTD10,
TBC1D22B, SEC24D, ADGRF5, ADAR, ZNF664, CTDSP2, VPS26B, ILRUN, TAB3, PTBP3, GATAD2B, TATDN2, PROSER1, ABHD2, SMCR8, LINGO4, TOX, ATG2B, ZFP91, MSL2, PPP2R5C, KDR, ZMIZ1, CPEB4, KIF3B,
FBXO11, RAB11FIP2, CASC3, ZC3H12C, RAB27A, ECPAS, EPAS1, API5, RASSF5, ZBTB4, PTPN9, KLF3, TAF5L, NCOA5, ICE1, SF3B2, DCAF1, HLF, RNF38, ARHGAP35, ZNF853, RP3-403A15.5, TBC1D15, SH2B3, AGFG1,
GPATCH11, SLC7A1, USP2, NAA30, UBR3, ASAP1, ATOSA, IKZF4, KCTD18, AMPD3, UBQLN1, PDS5B, RP11-50E11.2, SRPRA, ZC3H7A, CCDC149, PALM2AKAP2, WASL, KCTD9, ZMYND11, FAM168B, ANKRD17, SCAF8, DENND6A, PDZD8,
CUL3, KLF13, RNF6, SUSD6, RORA, ANKRD18EP, ELK4, PRRX1, GOLGA5, ATMIN, POM121, BHLHE41, BMPR2, IP6K1, STAU1, MBD2, IL1R1, PPTC7, NRF1, ACVR1, UTP3, RRAGC, ZNF280B, SLC25A44, IL6ST,
CRY2, KCND3, PAN3, ADGRL4, ZFAND3, ARHGEF37, NR3C2, XKR7, MIEF1, PURB, EP300, USP30, EMSY, ZFAND5, PTPN11, RIPK1, ZHX3, TNKS2, MAGEE1, SEMA6D, KCNG3, ZBTB21, PCGF5, RNF19A, RAB21,
SH3GLB1, PHC2, LIN54, FUT5, AGAP1, VEZF1, XPO4, FRS2, ARHGAP44, BRAP, RTL6, PSME4, CDK5R1, CAMK2N2, ZFP92, PPP3R1, SMAD1, PTPN21, PITRM1, RNF103, ARMCX4, NAPB, ZNF175, PATL1, SNX9
